Organism: Homo sapiens
Source: Enrichr library HuBMAP ASCT plus B augmented w RNAseq Coexpression
Set type: marker genes of a cell type
Resource: https://hubmapconsortium.github.io/ccf-asct-reporter/

Genes (101):
- AIF1 (allograft inflammatory factor 1)
- AOAH (acyloxyacyl hydrolase)
- ARHGAP30 (Rho GTPase activating protein 30)
- BIN2 (bridging integrator 2)
- BTK (Bruton tyrosine kinase)
- C1orf162 (chromosome 1 open reading frame 162)
- CCR1 (C-C motif chemokine receptor 1)
- CCR2 (C-C motif chemokine receptor 2)
- CCR5 (C-C motif chemokine receptor 5)
- CD180 (CD180 molecule)
- CD1C (CD1c molecule)
- CD300A (CD300a molecule)
- CD300LB (CD300 molecule like family member b)
- CD300LF (CD300 molecule like family member f)
- CD48 (CD48 molecule)
- CD52 (CD52 molecule)
- CD53 (CD53 molecule)
- CD74 (CD74 molecule)
- CD84 (CD84 molecule)
- CD86 (CD86 molecule)
- CLEC10A (C-type lectin domain containing 10A)
- CLEC12A (C-type lectin domain family 12 member A)
- CLEC4A (C-type lectin domain family 4 member A)
- CLEC7A (C-type lectin domain containing 7A)
- CSF1R (colony stimulating factor 1 receptor)
- CSF2RB (colony stimulating factor 2 receptor subunit beta)
- CTSS (cathepsin S)
- CYBB (cytochrome b-245 beta chain)
- CYTH4 (cytohesin 4)
- CYTIP (cytohesin 1 interacting protein)
- DOK2 (docking protein 2)
- DPEP2 (dipeptidase 2)
- FCER1A (Fc epsilon receptor Ia)
- FCER1G (Fc epsilon receptor Ig)
- FCGR2B (Fc gamma receptor IIb)
- FCGR2C (Fc gamma receptor IIc (gene/pseudogene))
- FCGR3A (Fc gamma receptor IIIa)
- FGD2 (FYVE, RhoGEF and PH domain containing 2)
- FGL2 (fibrinogen like 2)
- FGR (FGR proto-oncogene, Src family tyrosine kinase)
- GAPT (GRB2 binding adaptor protein, transmembrane)
- GIMAP4 (GTPase, IMAP family member 4)
- GIMAP5 (GTPase, IMAP family member 5)
- GIMAP8 (GTPase, IMAP family member 8)
- HCK (HCK proto-oncogene, Src family tyrosine kinase)
- HK3 (hexokinase 3)
- HLA-DMA (major histocompatibility complex, class II, DM alpha)
- HLA-DMB (major histocompatibility complex, class II, DM beta)
- HLA-DPA1 (major histocompatibility complex, class II, DP alpha 1)
- HLA-DPB1 (major histocompatibility complex, class II, DP beta 1)
- HLA-DQA2 (major histocompatibility complex, class II, DQ alpha 2)
- HLA-DQB1 (major histocompatibility complex, class II, DQ beta 1)
- HLA-DRA (major histocompatibility complex, class II, DR alpha)
- HLA-DRB1 (major histocompatibility complex, class II, DR beta 1)
- HLA-DRB3 (major histocompatibility complex, class II, DR beta 3)
- IGKC (immunoglobulin kappa constant)
- IGSF6 (immunoglobulin superfamily member 6)
- IL10RA (interleukin 10 receptor subunit alpha)
- IRF8 (interferon regulatory factor 8)
- ITGAM (integrin subunit alpha M)
- ITGAX (integrin subunit alpha X)
- JAML (junction adhesion molecule like)
- LAPTM5 (lysosomal protein transmembrane 5)
- LCP2 (lymphocyte cytosolic protein 2)
- LILRA1 (leukocyte immunoglobulin like receptor A1)
- LILRB1 (leukocyte immunoglobulin like receptor B1)
- LILRB2 (leukocyte immunoglobulin like receptor B2)
- LRRC25 (leucine rich repeat containing 25)
- LSP1 (lymphocyte specific protein 1)
- LST1 (leukocyte specific transcript 1)
- LY86 (lymphocyte antigen 86)
- LYZ (lysozyme)
- MNDA (myeloid cell nuclear differentiation antigen)
- MPEG1 (macrophage expressed 1)
- MS4A14 (membrane spanning 4-domains A14)
- MS4A4A (membrane spanning 4-domains A4A)
- MS4A6A (membrane spanning 4-domains A6A)
- MS4A7 (membrane spanning 4-domains A7)
- MYO1F (myosin IF)
- NAPSB (napsin B aspartic peptidase (pseudogene))
- NCF1 (neutrophil cytosolic factor 1)
- NCF1B (neutrophil cytosolic factor 1B (pseudogene))
- NCF1C (neutrophil cytosolic factor 1C (pseudogene))
- NCF4 (neutrophil cytosolic factor 4)
- NFAM1 (NFAT activating protein with ITAM motif 1)
- P2RY13 (purinergic receptor P2Y13)
- PARVG (parvin gamma)
- PIK3R5 (phosphoinositide-3-kinase regulatory subunit 5)
- PIK3R6 (phosphoinositide-3-kinase regulatory subunit 6)
- PLEK (pleckstrin)
- PTPRC (protein tyrosine phosphatase receptor type C)
- RNASE6 (ribonuclease A family member 6)
- SASH3 (SAM and SH3 domain containing 3)
- SIGLEC7 (sialic acid binding Ig like lectin 7)
- SIGLEC9 (sialic acid binding Ig like lectin 9)
- SNX20 (sorting nexin 20)
- SPI1 (Spi-1 proto-oncogene)
- TAGAP (T cell activation RhoGTPase activating protein)
- TLR8 (toll like receptor 8)
- TYROBP (transmembrane immune signaling adaptor TYROBP)
- WDFY4 (WDFY family member 4)

Set: Dendritic Cell Type 2 (Dc2) (id:156)
